Term: multiple carboxylase deficiency
Species: Homo sapiens
Database: DISEASES (Jensen lab), knowledge channel; confidence from 1 to 5
Description: An amino acid metabolic disorder that involves failures of carboxylation enzymes.
Identifier: DOID:857
Synonyms: combined carboxylase deficiencies; Combined Carboxylase Deficiency; multiple carboxylase deficiencies
Parent terms: is a carbohydrate metabolic disorder; is a amino acid metabolic disorder
Child terms with annotated genes: biotinidase deficiency (1); holocarboxylase synthetase deficiency (1)

Genes annotated directly (2):
- BTD (biotinidase): confidence 5, MedlinePlus
- HLCS (holocarboxylase synthetase): confidence 5, MedlinePlus
